Organism: Homo sapiens
Source: Harmonizome dataset Pathway Commons Protein-Protein Interactions
Set type: interacting protein
Association: protein-protein associations from low-throughput or high-throughput protein-protein interaction data
Measurement: association by data aggregation

Genes (110):
A1BG, A2M, ADRA1B, AHSG, ALB, AMBP, AOAH, APCS, APOA1, APOA2, APOA4, APOC1, APOC2, APOC3, APOE, APOM, ARMC2, ASPM, C1R, C1S, C3, C4A, C4BPA, C4BPB, C6,
C9, CD5L, CDH12, CFB, CFH, CLU, COL4A1, COL6A6, CP, CTR9, DNA2, DUOX1, ELN, EPYC, F2, FASN, FGA, FGB, FGFR1, FGG, FN1, GC, GCC2, HBA2, HP,
HPR, HRG, ICAM4, IGFALS, IGHG1, IGHG2, IGKC, IGLC1, IGLC2, IGLL1, IGLL5, ITIH1, ITIH2, ITIH4, KIAA0753, KIRREL1, KLC1, KLK3, KNG1, KRT1, KRT10, KRT14, KRT16, KRT5, KRT6A,
KRT7, KRT9, LBP, LTBP4, LUM, NUP214, OPTN, OR8D2, ORM2, PAPPA, PDPK1, PLG, PNMA2, PON1, PON3, PROS1, QTRT2, RFX7, RTKN2, SAA2, SCAF1, SERPINA1, SERPIND1, SETDB2, SHBG,
SLC48A1, SLC6A9, SPTLC2, TGM4, TNS3, TRIM33, TTN, TTR, UBE2L3, VTN

Gene set: SAA4
serum amyloid A4, constitutive.  (NCBI Entrez Gene Database, 6291)
Link: http://www.ncbi.nlm.nih.gov/gene/6291
